# spondyloepiphyseal dysplasia congenita

Organism: Homo sapiens
Source: DISEASES (Jensen lab), knowledge channel; confidence from 1 to 5

A spondyloepiphyseal dysplasia characterized by disproportionate short stature (short trunk), abnormal epiphyses, and flattened vertebral bodies that has material basis in heterozygous mutation in the COL2A1 gene on chromosome 12q13.11.

Genes annotated directly (1):
- COL2A1 (collagen type II alpha 1 chain): confidence 5, MedlinePlus

Identifier: DOID:14789
Synonyms: SEDC; SED congenita; SED, congenital type; Spondyloepiphyseal dysplasia, congenital type; SPONDYLOEPIPHYSEAL DYSPLASIA TARDA, X-LINKED; SEDT
Parent terms: is a autosomal dominant disease; is a spondyloepiphyseal dysplasia
